Gene set: pneumonia
Species: Homo sapiens
Database: Harmonizome dataset DISEASES Curated Gene-Disease Association Evidence Scores
Description: A lung disease that involves lung parenchyma or alveolar inflammation and abnormal alveolar filling with fluid (consolidation and exudation). It results from a variety of causes including infection with bacteria, viruses, fungi or parasites, and chemical or physical injury to the lungs. It is accompanied by fever, chills, cough, and difficulty in breathing. (Experimental Factor Ontology, EFO_0003106)
Set type: disease
Association: gene-disease associations by integrating evidence from manual literature curation
Measurement: association by literature curation

Genes (6):
SFTPC ELMOD2 MICA SFTPA1 TERT SFTPA2
